Organism: Homo sapiens
Source: Rat Genome Database disease ontology annotations
Evidence codes: IAGP association of genotype and phenotype

Genes annotated directly (1):
- ANK2 (ankyrin 2): IAGP from ClinVar

Further genes annotated to more specific terms (1):
SCN9A

Disease: Channelopathies
A variety of neuromuscular conditions resulting from MUTATIONS in ION CHANNELS manifesting as episodes of EPILEPSY; HEADACHE DISORDERS; and DYSKINESIAS.
Identifier: DOID:9003516
Synonyms: Channelopathy
Parent terms: is a Pathologic Processes
Child terms with annotated genes: autosomal recessive congenital indifference to pain (1)
